Organism: Mus musculus
Source: miEAA, miRTarBase mature

microRNAs (4):
mmu-miR-450b-5p, mmu-miR-342-3p, mmu-miR-340-5p, mmu-miR-682

microRNA set: Aff1
